Set: GOBP_RESPONSE_TO_WATER
Species: Mus musculus
Database: MSigDB 2026.2.Mm, GO biological process
Description: response to water
Exact source: GO:0009415

Members (16):
Aqp2, Atp2b4, Avpr1a, Dmkn, Jund, Krt8, Lrp11, Lrrc25, Nfat5, Ntrk1, Pik3ca, Pkd2, Pkd2l1, Plec, Sipa1, Umod
